Compound: Selective serotonin reuptake inhibitors
Species: Homo sapiens
Database: DGIdb

Targets (38):
- COMT (catechol-O-methyltransferase): PharmGKB
- HLA-A (major histocompatibility complex, class I, A): PharmGKB
- TPH1 (tryptophan hydroxylase 1): PharmGKB
- CYP2B6 (cytochrome P450 family 2 subfamily B member 6): PharmGKB
- HTR7 (5-hydroxytryptamine receptor 7): PharmGKB
- GRIK2 (glutamate ionotropic receptor kainate type subunit 2): PharmGKB
- RGS4 (regulator of G protein signaling 4): PharmGKB
- GABRA6 (gamma-aminobutyric acid type A receptor subunit alpha6): PharmGKB
- OPRM1 (opioid receptor mu 1): PharmGKB
- DDIT4 (DNA damage inducible transcript 4): PharmGKB
- NEFM (neurofilament medium chain): PharmGKB
- CRHR1 (corticotropin releasing hormone receptor 1): PharmGKB
- CES1 (carboxylesterase 1): PharmGKB
- GRIA1 (glutamate ionotropic receptor AMPA type subunit 1): PharmGKB
- ADGRL3 (adhesion G protein-coupled receptor L3): PharmGKB
- SLC1A1 (solute carrier family 1 member 1): PharmGKB
- AKT1 (AKT serine/threonine kinase 1): PharmGKB
- HTR1A (5-hydroxytryptamine receptor 1A): PharmGKB
- GABRP (gamma-aminobutyric acid type A receptor subunit pi): PharmGKB
- CYP2C9 (cytochrome P450 family 2 subfamily C member 9): PharmGKB
- CYP3A4 (cytochrome P450 family 3 subfamily A member 4): PharmGKB
- DRD3 (dopamine receptor D3): PharmGKB
- FCHSD1 (FCH and double SH3 domains 1): PharmGKB
- PLCB1 (phospholipase C beta 1): PharmGKB
- CYP2C19 (cytochrome P450 family 2 subfamily C member 19): PharmGKB
- TXNRD2 (thioredoxin reductase 2): PharmGKB
- GRIK4 (glutamate ionotropic receptor kainate type subunit 4): PharmGKB
- BDNF (brain derived neurotrophic factor): PharmGKB
- EPHX1 (epoxide hydrolase 1): PharmGKB
- CYP1A2 (cytochrome P450 family 1 subfamily A member 2): PharmGKB
- ADRA2A (adrenoceptor alpha 2A): PharmGKB
- SLC6A4 (solute carrier family 6 member 4): PharmGKB
- RPTOR (regulatory associated protein of MTOR complex 1): PharmGKB
- TPH2 (tryptophan hydroxylase 2): PharmGKB
- APOE (apolipoprotein E): PharmGKB
- GAL (galanin and GMAP prepropeptide): PharmGKB
- CACNG2 (calcium voltage-gated channel auxiliary subunit gamma 2): PharmGKB
- GRIA3 (glutamate ionotropic receptor AMPA type subunit 3): PharmGKB
